Gene list: hsa-miR-217
Species: Homo sapiens
Database: Harmonizome dataset TargetScan Predicted Conserved microRNA Targets
Link: http://www.targetscan.org/cgi-bin/targetscan/vert_70/targetscan.cgi?mirg=hsa-miR-217
Set type: microRNA
Association: target gene-microRNA associations predicted using conserved miRNA seed sequences
Measurement: association by computational motif search

Genes (343):
ANLN, PPP4R2, DACH2, RIMS2, TMTC4, SEL1L, TUBB6, FIGN, ESCO1, GPM6A, FBN2, LOC100507462, TMEM68, CUL5, FGFR2, MORF4L2, NUP58, SELENOI, TMEM178A, OTUD7B, ATP11C, SPOPL, ATG7, CUL4B, USP27X,
SEC23IP, APPBP2, CLOCK, ASAP1, RBSN, RUNX2, CLCF1, SOS1, MRE11, SIRT1, TACC2, TM9SF3, UBXN2B, FOXO3, ASXL3, NEXN, CHST11, CILK1, RBFOX1, YTHDC1, NF1, ADAM9, BCL11A, TTC28, HNF1B,
GDI2, ZNF711, ANTXR1, YWHAB, VSNL1, STAU2, KCTD9, PIKFYVE, CCNYL1, RABL3, SEMA3A, VAT1L, PLXNA4, PTP4A1, ATP1B1, ZNF45, STT3A, CHPF, NAP1L2, DNAJC5, CCNL2, PPM1D, TDG, DOCK4, MMGT1,
SLC19A2, PNRC2, RTF1, ASAP2, ADGRB3, EHMT1, RILPL1, CERS6, LPAR1, EDIL3, ZNF385D, CRBN, SENP7, WWC3, RBM20, DCP2, ATP8A1, KCNH5, COL21A1, OTUD1, WNT5A, PARD3B, METTL8, PCMT1, YAF2,
CHN2, ADSS2, KLHL29, NIPBL, LHX1, LCOR, TMSB4X, ADAM12, ACER3, YWHAG, ZC3H4, BRD10, SFPQ, HNRNPA2B1, CDS2, CADPS2, RAB4A, ENTR1, ACOT12, PAX3, EGR1, ACVR2A, FXR1, INTS2, MBTPS2,
CHRDL1, MPC1, G6PC1, RAB37, MOSMO, NAP1L1, SCN9A, PDHA1, SLC39A10, PDPN, HNRNPA3, DYRK1A, ABCC1, AKAIN1, DACH1, LBR, PDCD6IP, CLIC4, EEA1, HSPA9, ELMOD1, HIVEP3, SLC6A1, SYN2, GMFB,
GOLGA1, SH3BP4, TPD52L2, HOXC11, SNX27, KRAS, RAPGEF6, LRRTM3, LUC7L3, AAK1, STX1A, ANK3, GRIK2, PSIP1, SATB1, REST, ATP6V1A, CSMD2, FOXP1, NDN, PLEKHM1, GNAZ, UNC13C, MAMDC2, MTDH,
SSH1, DNAJA1, SOX11, USP15, MACF1, C1orf52, IARS1, AKAP7, ATP9A, REEP5, LMO7, SLC6A6, EPB41L5, SEPTIN11, SH3PXD2A, WASF3, ANKRD50, GID8, CSGALNACT2, MTF1, FOXG1, YME1L1, MCL1, DKK1, SLITRK3,
INSIG2, DYNC1LI2, AFF3, MGAT4A, ASF1A, TRIM44, BTG1, AEBP2, SINHCAF, CHSY1, DCLK1, MID2, E2F3, MIER3, SENP5, PICALM, ZNRF2, AGFG1, ANO3, ARK2N, PANK3, TBC1D15, GLS, HACD3, CORO1C,
NLGN1, EPHA5, MAPK1, SLC4A4, RAD23B, CALD1, DLGAP2, ZIC1, ZFHX2, MTPN, EIF4E3, EML6, PPM1F, YY1, FAXC, TMEM135, RALGPS1, KPNA4, USP7, BHLHE41, WIPF3, KMT5A, TCF7L2, ATG2B, GFRA1,
NRK, TCF12, GXYLT1, G3BP2, FOXJ3, PSMF1, PPP1CB, MAF, AP3M1, NPAS3, FBXO21, USP37, HNRNPUL1, KCNH8, UBL3, KCNA3, FAF2, TRERF1, PDS5B, ZSWIM6, CEP85L, NCOA7, GATAD2B, ELL, FOXO4,
C11orf87, KMT2D, RANBP2, NOVA1, GAB1, ARID1A, TACC1, PRR14L, BACH2, RICTOR, PGAP4, ELAVL2, PCARE, ABL2, CHM, USP38, PLXNA2, SLC38A2, ANKH, NUFIP2, RAB3IP, RIMKLA, SLC23A2, LIMCH1, ZBTB21,
AFF2, DSC3, CCM2L, ARID2, RCAN1, LIN54, SHISA9, COX18, CFAP91, ENAH, SLC1A2, CREB5, BCL11B, ZFAND5, ONECUT2, CREBZF, NDEL1, TIA1, USP47, QKI, LMLN, MSN, CELF2, TLK2, PDE10A,
PPM1E, TRPS1, ZNF280C, PURB, KLF12, ZC3H12B, XPO4, ZNF516, ATRN, PRELP, RLIM, WDR82, FNDC3B, PALM2AKAP2, ZDHHC3, RUNX1, HIF1AN, MPRIP
